GO term: endonucleolytic cleavage in ITS1 to separate SSU-rRNA from 5.8S rRNA and LSU-rRNA from tricistronic rRNA transcript (SSU-rRNA, 5.8S rRNA, LSU-rRNA)
Species: Nakaseomyces glabratus CBS 138
Database: Gene Ontology annotations
Description: Endonucleolytic cleavage between the SSU-rRNA and the 5.8S rRNA of an rRNA molecule originally produced as a tricistronic rRNA transcript that contained the Small SubUnit (SSU) rRNA, the 5.8S rRNA, and the Large SubUnit (LSU) rRNA, in that order, from 5' to 3' along the primary transcript.
Identifier: GO:0000447
Parent terms: is a endonucleolytic cleavage of tricistronic rRNA transcript (SSU-rRNA, 5.8S rRNA, LSU-rRNA); part of maturation of SSU-rRNA from tricistronic rRNA transcript (SSU-rRNA, 5.8S rRNA, LSU-rRNA); part of maturation of 5.8S rRNA from tricistronic rRNA transcript (SSU-rRNA, 5.8S rRNA, LSU-rRNA)
Aspect: biological process
Evidence codes: IEA electronic annotation

Genes annotated directly (3):
- CAGL0D03740g: acts upstream of or within, IEA
- CAGL0K05049g: acts upstream of or within, IEA
- CAGL0M11836g: acts upstream of or within, IEA
